Organism: Homo sapiens
Source: Harmonizome dataset PFOCR Pathway Figure Associations 2024
Set type: pathway
Association: protein-pathway associations extracted from figures in published literature
Measurement: association by literature curation

Genes (8):
- TGFBR3 (transforming growth factor beta receptor 3)
- TF (transferrin)
- STRAP (serine/threonine kinase receptor associated protein)
- CDC42 (cell division cycle 42)
- GSK3B (glycogen synthase kinase 3 beta)
- RHO (rhodopsin)
- TGFBR1 (transforming growth factor beta receptor 1)
- EGF (epidermal growth factor)

Gene set: PMC2796203__F1
Targeting the Transforming Growth FactorB Signaling Pathway in Human Cancer (Pathway Figure Optical Character Recognition, )
Study: PMC2796203
Link: https://pfocr.wikipathways.org/figures/PMC2796203__F1.html
